microRNA set: Socs3
Species: Rattus norvegicus
Database: miEAA, miRTarBase mature

microRNAs (1):
rno-miR-30c-1-3p
